microRNA set: ARNTL2
Species: Homo sapiens
Database: miEAA, NPInter mature

microRNAs (6):
- hsa-miR-1297
- hsa-miR-26a-2-3p
- hsa-miR-4465
- hsa-miR-26b-3p
- hsa-miR-211-5p
- hsa-miR-204-5p
